Organism: Homo sapiens
Source: Enrichr library DisGeNET
Set type: genes associated with a disease
Resource: https://www.disgenet.org

Genes (1921):
SEPTIN11, SEPTIN2, SEPTIN4, SEPTIN7, A1BG, A1CF, ABCA1, ABCA13, ABCB1, ABCB6, ABCF1, ACACA, ACAN, ACE, ACHE, ACKR1, ACKR3, ACO2, ACOT6, ACP1, ACSL4, ACSL6, ACSM1, ACTB, ACTG1,
ACTL7A, ACTR2, ADAM12, ADAMTS10, ADAMTS12, ADAMTS16, ADAMTS3, ADAMTSL3, ADAMTSL4-AS1, ADARB1, ADCK1, ADCY1, ADCY7, ADCYAP1, ADCYAP1R1, ADGRF4, ADGRV1, ADH5, ADIPOQ, ADK, ADM, ADNP, ADNP2, ADORA1, ADORA2A,
ADRA1A, ADRA1D, ADRA2A, ADRA2B, ADRA2C, ADRB3, ADSS2, AFG2A, AGA, AGAP1, AGAP3, AGER, AGO2, AGXT2, AHI1, AHI1-DT, AK1, AKAP5, AKAP6, AKAP9, AKR1A1, AKT1, AKT2, AKT3, ALDH1A1,
ALDH1A2, ALDH2, ALDH3A1, ALDH3B1, ALDH7A1, ALDOC, ALG1, ALG9, ALK, ALMS1, ALOX12, ALS2CL, AMACR, AMBRA1, AMIGO1, AMOTL1, ANGPTL4, ANK3, ANKK1, ANKS1B, ANO4, ANXA1, AOC1, AP3M1, APBA2,
APC, APEX2, APOA1, APOA4, APOA5, APOD, APOE, APOH, APOL1, APOL2, APOL4, APP, APRT, AQP4, AR, ARC, ARHGAP1, ARHGAP18, ARHGAP32, ARHGAP33, ARHGAP4, ARHGEF10L, ARHGEF11, ARHGEF2, ARHGEF26,
ARHGEF7, ARL3, ARL6IP5, ARNT, ARNT2, ARRB2, ARSA, ARSD, ARVCF, AS3MT, ASAH1, ASAP1, ASCC1, ASCL1, ASIP, ASMER1, ASPA, ASPM, ASTN1, ASTN2, ATAT1, ATCAY, ATF3, ATF4, ATG5,
ATM, ATOH7, ATP2A2, ATP2B2, ATP2B4, ATP5F1A, ATP5PD, ATP6V0D1, ATP6V1A, ATXN1, ATXN2, ATXN8OS, AUTS1, AUTS2, AVP, AVPR1A, B2M, B3GAT1, B3GAT2, B3GNT2, B9D1, BACE1, BAG1, BAGE, BBS4,
BCAN, BCHE, BCL11A, BCL11B, BCL2, BCL9, BDNF, BDNF-AS, BECN1, BEST1, BHLHE40, BID, BIK, BLOC1S1, BLOC1S3, BLOC1S5, BMP1, BMP6, BMS1, BNIP3L, BORCS7-ASMT, BRAP, BRCA1, BRCA2, BRD1,
BRS3, BSG, BSN, BTBD9, BTC, BTG1, BTN2A1, BTN2A2, BTN3A1, BUB1B-PAK6, C10orf90, C11orf21, C1orf167, C1QA, C1QB, C1QTNF3, C2, C2-AS1, C3, C3orf38, C3orf49, C4BPA, C4BPB, C9orf72, CA2,
CABIN1, CABLES1, CACHD1, CACNA1B, CACNA1C, CACNA1D, CACNA1F, CACNA1I, CACNA1S, CACNB2, CACNG2, CACNG5, CACNG8, CADM3, CADPS2, CALB1, CALB2, CALHM1, CALM1, CALM2, CALM3, CALN1, CALR, CALY, CAMK1D,
CAMK2A, CAMK2B, CAMKK2, CAMKMT, CAPN10, CARMIL1, CARTPT, CASP1, CASP3, CASP4, CAV1, CBLIF, CBS, CCDC102B, CCDC137, CCDC192, CCDC25, CCDC68, CCDC86, CCDC88C, CCK, CCKAR, CCL11, CCL2, CCL21,
CCN6, CCNA2, CCND1, CCND2, CCR5, CCT3, CCT6A, CD14, CD160, CD163, CD40, CD46, CD48, CD9, CD99, CDC25C, CDC42, CDC42EP3, CDC42EP4, CDC42SE2, CDCA5, CDH20, CDH23, CDK15, CDK16,
CDK4, CDK5, CDK5R1, CDKN1C, CEACAM21, CELF2, CELSR1, CENPM, CES2, CETN1, CFAP65, CFC1, CFL1, CFP, CGNL1, CHAT, CHD4, CHDH, CHEK1, CHGA, CHGB, CHI3L1, CHL1, CHP1, CHPT1,
CHRFAM7A, CHRM1, CHRM2, CHRM3, CHRM4, CHRM5, CHRNA2, CHRNA3, CHRNA4, CHRNA5, CHRNA7, CHRNB2, CHST10, CHST11, CHURC1, CIB2, CILK1, CIT, CKB, CKLF, CKLF-CMTM1, CLAM, CLCN3, CLDN1, CLDN11,
CLDN5, CLEC10A, CLINT1, CLOCK, CLTB, CLU, CLVS2, CMYA5, CNBP, CNIH3, CNNM2, CNOT1, CNP, CNPPD1, CNR1, CNR2, CNTF, CNTN2, CNTN4, CNTNAP2, CNTNAP3, COA8, COL3A1, COMT, CP,
CPEB1, CPLX1, CPLX2, CREB1, CREBBP, CREM, CRH, CRHBP, CRHR2, CRMP1, CRP, CRY1, CRY2, CRYM, CRYZ, CSF2, CSF2RA, CSF2RB, CSMD1, CSMD2, CSNK1D, CSNK1E, CSNK2A1, CSNK2B, CSPG5,
CTCF, CTIF, CTLA4, CTNNA2, CTNNA3, CTNNB1, CTNNBL1, CTNND2, CTRL, CTSK, CTXN3, CUL3, CX3CR1, CXCL12, CXCL8, CXCR4, CXCR6, CXXC4-AS1, CYFIP1, CYP1A2, CYP26B1, CYP26C1, CYP2B6, CYP2D6, CYP2D7,
CYP2E1, CYP3A4, CYP3A5, CYP4F3, CYTH4, DAAM2, DAB1, DAGLA, DAO, DAOA, DAOA-AS1, DAXX, DAZAP1, DBH, DBI, DBN1, DCAF7, DCC, DCDC2, DCLK1, DCX, DDC, DDO, DDR1, DDTL,
DECR1, DEGS2, DEL22Q11.2, DES, DFNB47, DGCR, DGCR2, DGCR6, DGCR8, DGKH, DGKZ, DHDDS, DHFR, DHH, DICER1, DIO3, DISC1, DISC2, DIXDC1, DKK1, DKK3, DKK4, DLC1, DLG1, DLG2,
DLG2-AS1, DLG3, DLG4, DLGAP1, DLGAP2, DLGAP3, DLK1, DLL1, DLL4, DLX1, DMD, DMTF1, DNAJA3, DNAJB1, DNAJC5, DNAJC6, DNASE1, DNASE1L3, DNM1, DNM2, DNMT1, DNMT3B, DNMT3L, DNTT, DOCK4,
DPYD, DPYSL2, DR1, DRD1, DRD2, DRD3, DRD4, DRD5, DROSHA, DRP2, DTNB, DTNBP1, DUSP2, DUSP6, DYM, EBI3, EBP, EDEM2, EDNRA, EEF1A2, EFCAB11, EFHD2, EFNA5, EFNB2, EFR3B,
EGF, EGFR, EGR1, EGR2, EGR3, EGR4, EHD1, EHMT1, EHMT2, EIF2AK4, EIF2S1, EIF4A2, EIF5, ELAVL2, ELK3, ELOVL5, EML5, EMX1, EMX2, EN1, EN2, ENDOV, ENO2, ENTPD4, EP300-AS1,
EPB41L1, EPB41L3, EPC2, EPHB1, EPHB2, EPHX2, EPN2, EPO, ERBB3, ERBB4, ERDA1, ERMN, ERVK-18, ERVK-20, ERVK-8, ERVW-1, ERVW-4, ESAM, ESR1, ESR2, ESS2, ETF1, ETNPPL, EYS, F2,
F2R, FAAH, FABP3, FABP4, FABP5, FABP7, FADS1, FADS2, FAM177A1, FAM178B, FAM3D, FAM53C, FAM86B3P, FAN1, FARSA, FAS, FASTKD5, FBH1, FBN1, FBP1, FBXL21P, FBXO45, FCGR2A, FCN2, FEZ1,
FGA, FGF2, FGFR1, FGFR2, FHIT, FKBP5, FLNB, FLOT1, FMR1, FN1, FOLH1, FOXN3, FOXO3, FOXP1, FOXP2, FRA6F, FRA7G, FSTL1, FTCDNL1, FTO, FUBP1, FURIN, FUT8, FXN, FXYD1,
FXYD6, FYN, FZD3, GABARAP, GABBR1, GABBR2, GABRA1, GABRA4, GABRA5, GABRA6, GABRB1, GABRB2, GABRB3, GABRD, GABRG1, GABRG2, GABRR1, GABRR3, GAD1, GAD2, GALNT10, GALNT2, GAP43, GAPDH, GAS2L1,
GBP1, GC, GCH1, GCHFR, GCLC, GCLM, GDNF, GEMIN4, GFAP, GFRA1, GFRA2, GFRA3, GGTA1P, GH1, GHR, GHRL, GID4, GIGYF1, GIGYF2, GINGF2, GIPR, GIT1, GJA5, GJA8, GJD2,
GLIS3, GLO1, GLRA2, GLS, GLS2, GLT8D1, GLUL, GNAL, GNAO1, GNAQ, GNAS, GNB1, GNB1L, GNB3, GNG7, GNMT, GNPAT, GOLGA6A, GOT2, GPC6, GPM6A, GPR153, GPR42, GPR50, GPR78,
GPR85, GPS1, GPX1, GRAMD1B, GRB10, GRB2, GRIA1, GRIA2, GRIA3, GRIA4, GRID1, GRIK1, GRIK2, GRIK3, GRIK4, GRIK5, GRIN1, GRIN2A, GRIN2B, GRIN2C, GRIN2D, GRIN3A, GRIN3B, GRIP1, GRK3,
GRK6, GRM1, GRM2, GRM3, GRM4, GRM5, GRM7, GRM8, GRN, GSK3A, GSK3B, GSN, GSPT1, GSS, GSTA1, GSTK1, GSTM1, GSTM2, GSTP1, GSTT1, GSTT2, GSTT2B, GUSBP2, H1-4, H1-5,
H2AX, H2AZ1, H2BC11, H3-3B, H3C6, HABP2, HAGH, HAPLN2, HAPLN3, HAPLN4, HCAR2, HCAR3, HCG20, HCG9, HCN1, HCRT, HCRTR1, HDAC1, HDAC2, HDAC2-AS2, HDAC3, HDAC4, HDAC9, HECW2, HERC2,
HFE, HHAT, HIF1A, HINT1, HIVEP2, HK1, HK2, HLA-A, HLA-B, HLA-C, HLA-DMB, HLA-DOB, HLA-DPB1, HLA-DQA1, HLA-DQA2, HLA-DQB1, HLA-DQB2, HLA-DRB1, HLA-DRB3, HLA-DRB5, HLA-DRB6, HLA-E, HLA-J, HMBS, HMGA1,
HMOX1, HNMT, HNRNPA0, HNRNPA3, HNRNPA3P1, HNRNPK, HNRNPU, HOMER1, HOMER2, HP, HP1BP3, HPD, HPGDS, HPS4, HRH1, HRH2, HRH3, HRH4, HS3ST5, HSD11B2, HSD17B10, HSP90AA1, HSPA12A, HSPA1A, HSPA1B,
HSPA1L, HSPA4, HSPA5, HSPA8, HSPA9, HSPD1, HSPE1-MOB4, HSPG2, HTC2, HTR1A, HTR1B, HTR1D, HTR1F, HTR2A, HTR2C, HTR3A, HTR3B, HTR3D, HTR3E, HTR4, HTR5A, HTR6, HTR7, ICAM1, ICAM3,
IDE, IFITM3, IFNB1, IFNG, IFNL3, IFT74, IGF1, IGF2, IGF2BP2, IGFBP4, IGSF9B, IL10, IL10RA, IL12A, IL12B, IL17A, IL17C, IL18, IL18R1, IL19, IL1A, IL1B, IL1R1, IL1RN, IL2,
IL21, IL22, IL2RA, IL2RG, IL3, IL3RA, IL4, IL6, IL6R, IL9, IMMP2L, IMMT, IMPA2, INA, INHBA, INPP5A, INSR, INSRR, IPO5, IPO8, IRF3, ISX, ITGA2B, ITGA8, ITGAM,
ITGB3, ITIH1, ITIH3, ITIH4, ITSN2, JAG1, JAG2, JARID2, JUN, KALRN, KAT5, KAT8, KCNA3, KCNB1, KCNH1, KCNH2, KCNH6, KCNIP1, KCNIP1-OT1, KCNJ10, KCNJ3, KCNK5, KCNN3, KCNQ2, KCNQ3,
KCNQ5, KCNS3, KCTD12, KDM2B, KDM3B, KDR, KIAA0319, KIAA0513, KIDINS220, KIF17, KIF21A, KIF2A, KIF5A, KIR3DL2, KIT, KLF12, KLF5, KLF6, KLK8, KMO, KMT2A, KMT2C, KPNA1, KPNA3, KREMEN1,
KRIT1, KRT7, KSR2, KYAT1, KYAT3, L1CAM, LAMA1, LAMA2, LAMC2, LAMP3, LANCL2, LARS2, LASP1, LCK, LCN2, LEMD2, LEP, LEPR, LETM2, LHX6, LIF, LIFR, LIG4, LILRB1, LILRP2,
LIN28B, LINC00240, LINC00243, LINC00457, LINC00499, LINC00606, LINC01239, LINC01360, LINC01470, LINC01539, LINC01583, LINC01592, LINC02033, LINC02264, LINC02360, LINC02511, LINC02551, LINC02571, LINC02694, LMAN2L, LMLN, LMNB2, LMO3, LMO7, LMOD2,
LMX1A, LMX1B, LOC105369230, LOC107987479, LPAR1, LPAR2, LPL, LRP1, LRP1B, LRP2, LRP4, LRP8, LRRFIP1, LRRK2, LRRTM1, LSAMP, LSM1, LTA, LTN1, LYRM4, MAD1L1, MAG, MAGEC1, MAGEL2, MAGI1,
MAGI2, MAIP1, MAN2A1, MAOA, MAOB, MAP1A, MAP2, MAP2K1, MAP2K7, MAP3K14, MAP3K8, MAP6, MAP7, MAPK1, MAPK14, MAPK3, MAPK8, MAPK8IP3, MARCKS, MARK1, MARK2, MBD2, MBNL1, MBP, MC2R,
MC4R, MC5R, MCAT, MCHR1, MCHR2, MCTP2, MDGA1, MDH1, MDK, MDM2, ME2, MECP2, MECR, MED12, MED15, MEF2A, MEF2C-AS1, MEGF10, MEIKIN, MET, METAP2, MFGE8, MGAT1, MIAT, MICB,
MIF, MIR107, MIR1271, MIR130B, MIR132, MIR137, MIR137HG, MIR144, MIR15B, MIR17, MIR185, MIR193A, MIR195, MIR198, MIR200C, MIR204, MIR206, MIR217HG, MIR219A1, MIR219A2, MIR2682, MIR30A, MIR30B, MIR30E, MIR326,
MIR328, MIR346, MIR34A, MIR382, MIR432, MIR4449, MIR497, MIR664A, MIR9-2, MIR9-2HG, MIRLET7G, MLC1, MLLT3, MMP16, MMP3, MMP9, MNAT1, MOB4, MOBP, MOG, MOK, MOXD1, MPC2, MPHOSPH9, MPP2,
MPP4, MPZL1, MROH2A, MRTFA, MSH5, MSH5-SAPCD1, MSI2, MSMB, MSRA, MSRB1, MSS51, MST1, MT-ATP6, MT-ND1, MT-ND4, MT-ND5, MT1B, MTERF4, MTHFD1, MTHFR, MTNR1A, MTNR1B, MTOR, MTR, MTRFR,
MTRR, MTTP, MUC22, MYH9, MYL12B, MYO16, MYO18B, MYO1D, MYO1H, MYO5B, MYO7A, MYO9B, MYT1L, MZB1, NAB2, NALCN, NANOS1, NAT2, NAV1, NAV2, NCAM1, NCAN, NCOA6, NCS1, NCSTN,
NDE1, NDEL1, NDOR1, NDP, NDST3, NDUFB5, NDUFS1, NDUFS3, NDUFS6, NDUFS7, NDUFV1, NDUFV2, NEFL, NEFM, NEK4, NES, NETO1, NEURL1, NEUROD1, NEUROD2, NEUROG1, NF2, NFASC, NFATC2, NFATC3,
NFKB1, NGEF, NGF, NGFR, NHERF1, NKAPL, NLGN1, NLGN2, NLGN4X, NNMT, NOL4, NONO, NOS1, NOS1AP, NOS2, NOS3, NOTCH4, NPAS1, NPAS2, NPAS3, NPAS4, NPL, NPRL2, NPS, NPSR1,
NPTN, NPTX1, NPY, NPY1R, NPY2R, NQO1, NQO2, NR0B2, NR2E1, NR3C1, NR4A2, NR4A3, NRCAM, NRG1, NRG1-IT1, NRG3, NRGN, NRIP1, NRN1, NRXN1, NRXN2, NRXN3, NSF, NSFL1C, NT5C2,
NTF3, NTM, NTNG1, NTNG2, NTRK1, NTRK2, NTRK3, NTS, NTSR1, NUCKS1, NUFIP2, NUMBL, NUP98, NVL, OFCC1, OGG1, OLIG2, OPA1, OPCML, OPRD1, OPRK1, OPRM1, OR10A4, OR2AG1, OR4C46,
OR5V1, OSCP1, OTX2, OXSR1, OXT, OXTR, P2RX1, P2RX2, P2RX3, P2RX4, P2RX5, P2RX6, P2RX7, P2RY1, P2RY2, PADI2, PADI4, PAFAH1B1, PAG1, PAH, PAK2, PAK3, PAK6, PALB2, PANK2,
PANX1, PANX2, PANX3, PARL, PARP9, PAWR, PAX6, PBK, PBRM1, PBX2, PCDH12, PCDH15, PCDH17, PCDH8, PCDHA1, PCED1B, PCK1, PCLO, PCM1, PCMT1, PCNT, PCNX1, PDE10A, PDE4A, PDE4B,
PDE4D, PDE7B, PDGFB, PDGFRB, PDIK1L, PDLIM5, PDSS1, PDYN, PDZK1, PEBP1, PEMT, PEPD, PER3, PEX19, PFKM, PGBD1, PGC, PGK1, PGPEP1, PHB1, PHF5A, PHOX2B, PI4K2B, PI4KA, PICALM,
PICK1, PIK3C2A, PIK3C3, PIK3CA, PIK3CB, PIK3CD, PIK3CG, PINK1, PIP4K2A, PIP4K2C, PITPNM1, PITX2, PITX3, PKNOX2, PKP4, PLA2G1B, PLA2G2A, PLA2G4A, PLA2G4B, PLA2G4C, PLA2G4D, PLA2G6, PLA2G7, PLAA, PLAT,
PLB1, PLCB1, PLCB4, PLCH2, PLCL1, PLCL2, PLEC, PLEKHA6, PLG, PLLP, PLP1, PLPP1, PLSCR4, PLXNA2, PLXNB3, PML, PMP2, PMP22, PNO1, PNOC, PNPLA2, PNPO, POM121L2, POMC, PON1,
POTEF, POU3F1, POU3F2, PPARA, PPARG, PPARGC1A, PPARGC1B, PPIA, PPIG, PPP1R13B, PPP1R16B, PPP1R1B, PPP1R2, PPP1R9A, PPP1R9B, PPP2R2B, PPP3CA, PPP3CB, PPP3CC, PPP3R1, PPT1, PRCP, PRDX2, PRDX6, PRKAA1,
PRKACG, PRKAR1A, PRKCA, PRKCG, PRKD1, PRKG1, PRKN, PRL, PRNP, PRODH, PRODH2, PRORP, PROX1-AS1, PRRC2A, PRRG2, PRSS16, PRSS3, PSAT1, PSD, PSD3, PSEN2, PSMD9, PSMG1, PSORS1C1, PSS,
PTBP1, PTGDS, PTGER3, PTGES3, PTGIS, PTGS1, PTGS2, PTK7, PTPN1, PTPN21, PTPN5, PTPN6, PTPRA, PTPRF, PTPRZ1, PURA, PVALB, QKI, QPCT, QTMAN, R3HDML, RAC1, RAD21, RAI1, RANBP1,
RANBP9, RANGAP1, RAPGEF5, RAPGEF6, RARA, RARB, RASD2, RASGRF1, RASSF1, RB1CC1, RBFOX1, RBKS, RBM45, RBMS3, RBP1, RBP4, RCBTB1, RELA, RELN, RENBP, RERE, REST, RETREG2, RFESD, RFT1,
RGS10, RGS12, RGS2, RGS4, RGS5, RGS6, RGS9, RHD, RIMS2, RIMS3, RIT2, RLBP1, RNF40, RNH1, RNR2, ROPN1L, RORA, RPL13, RPL3, RPN2, RPS10, RPS19, RSRC1, RTKN2, RTN1,
RTN3, RTN4, RTN4R, RUNX1, S100A11, S100A9, S100B, SAFB, SAP30BP, SAT1, SATB2, SBNO1, SBNO2, SCAND3, SCD, SCGB1A1, SCLY, SCN2A, SCN4A, SCPEP1, SCZD1, SCZD10, SCZD13, SCZD2, SDCCAG8,
SDF2L1, SDF4, SDHA, SELENBP1, SELENOH, SEMA3A, SEMA3D, SEPHS1, SERPINA1, SERPINA3, SERPINI1, SET, SETD1A, SETD2, SETDB1, SF3B1, SFMBT1, SFSWAP, SGCD, SH3GL2, SH3PXD2A, SHANK1, SHANK2, SHANK3, SHBG,
SHISA9, SHMT1, SHOX2, SIGMAR1, SIRPA, SIRPB1, SIRT1, SIRT5, SLC12A2, SLC12A5, SLC12A6, SLC17A1, SLC17A3, SLC17A6, SLC17A7, SLC18A1, SLC18A2, SLC1A1, SLC1A2, SLC1A3, SLC1A4, SLC1A5, SLC1A6, SLC22A16, SLC23A3,
SLC25A1, SLC25A12, SLC25A14, SLC25A20, SLC25A27, SLC26A1, SLC26A7, SLC26A8, SLC30A3, SLC30A8, SLC32A1, SLC35G1, SLC38A1, SLC38A2, SLC39A8, SLC45A1, SLC6A1, SLC6A11, SLC6A12, SLC6A13, SLC6A2, SLC6A3, SLC6A4, SLC6A5, SLC6A9,
SLC7A10, SLC8A1-AS1, SLC9B1, SLCO6A1, SLIT3, SMAD3, SMAD5, SMARCA1, SMARCA2, SMG1, SMIM15-AS1, SMS, SNAP25, SNAP29, SNAP91, SNCB, SNED1, SNORC, SNORD103C, SNRNP70, SNTG1, SNX29, SNX31, SOCS2, SOD1,
SOD2, SORBS1, SORL1, SORT1, SOS1, SOX10, SOX2-OT, SOX5, SOX6, SP1, SP4, SPATS2L, SPECC1, SPG7, SPHKAP, SPR, SPRY4, SPTAN1, SPTBN2, SPTLC1, SRA1, SRD5A2, SREBF1, SREBF2, SRGAP3,
SRPK2, SRR, SRRM2, SRSF1, SRSF10, SRSF6, SRSF7, SRY, SST, SSTR4, SSTR5, ST3GAL1, ST6GALNAC1, ST8SIA2, ST8SIA4, STAB1, STAG1, STAR, STARD4-AS1, STH, STMN2, STON2, STRN, STT3A, STUB1,
STX1A, STX2, STX7, STXBP1, SUCO, SUFU, SUGP1, SULT1E1, SULT4A1, SV2A, SYN1, SYN2, SYN3, SYNDIG1, SYNE1, SYNGAP1, SYNGR1, SYNPO, SYP, SYT11, TAAR1, TAAR6, TAC1, TACR1, TACR3,
TAGLN3, TAL1, TAOK2, TAP1, TAP2, TAPBP, TARDBP, TBC1D2B, TBC1D5, TBC1D9, TBCB, TBP, TBPL1, TBX1, TBX4, TBXAS1, TCF20, TCF4, TCF7L2, TCP1, TCTA, TDO2, TEKT5, TENM3, TENM4,
TEP1, TERC, TERT, TET1, TEX36, TF, TFAP2A, TFPI, TGFB1, TGFBI, TGFBR2, TGM2, TGM5, TH, THBS1, THOC7, THOP1, TIMP4, TKT, TLK1, TLR1, TLR2, TLR3, TLR4, TLR9,
TMEM132D, TMEM245, TMPRSS13, TMPRSS5, TMSB10, TMTC1, TMX2, TMX2-CTNND1, TNF, TNFRSF1A, TNFRSF1B, TNFSF13, TNIK, TNXB, TOP3B, TP53, TPH1, TPH2, TPI1, TPO, TPP2, TPPP3, TPSG1, TPT1, TRAF3IP2-AS1,
TRAK1, TRANK1, TRAPPC3, TREM1, TREM2, TRGVB, TRIM10, TRIM26, TRIM3, TRIM31, TRIM31-AS1, TRIM32, TRIP13, TRIP4, TRMT2A, TRPM1, TRPM6, TRRAP, TSBP1, TSC2, TSHZ1, TSNARE1, TSNAX, TSNAX-DISC1, TSPAN18,
TSPAN8, TSPO, TTC12, TTC33, TTC9C, TTLL11, TTLL6, TTR, TUBB, TUBB2B, TUSC3, TWF2, TXNDC5, TXNIP, TXNRD2, TXNRD3, TYR, TYROBP, TYRP1, UBE2N, UCP1, UCP2, UFD1, UGT1A3, UGT8,
UHMK1, ULK4, UNC5C, UPK3B, UQCRC1, USH1C, USH1G, USP46, UXS1, VAMP1, VAMP2, VAMP7, VAPB, VAV3, VDR, VEGFA, VGF, VGLL4, VIM, VIP, VIPR2, VLDLR, VPS35, VPS39, VRK1,
VRK2, VSNL1, VSX1, WASH6P, WASHC1, WDHD1, WDR1, WDR11, WDR3, WNK3, WNK4, WNT1, WNT2, WWC1, XBP1, XKR6, XPR1, XRCC1, XRCC4, YWHAB, YWHAE, YWHAG, YWHAH, YWHAZ, YWHAZP5,
ZBED4, ZBTB20, ZDHHC2, ZDHHC8, ZEB2, ZFPM2, ZIC2, ZKSCAN3, ZKSCAN4, ZMYM3, ZNF365, ZNF480, ZNF530, ZNF536, ZNF565, ZNF664, ZNF74, ZNF804A, ZSCAN31, ZSCAN9, ZSWIM6

Gene set: Schizophrenia
